microRNA set: neurofibrillary tangle (GO:0097418)
Species: Mus musculus
Database: miEAA, GO Annotations indirect mature

microRNAs (9):
- mmu-miR-132-3p
- mmu-miR-136-5p
- mmu-miR-15a-5p
- mmu-miR-17-5p
- mmu-miR-223-3p
- mmu-miR-301b-3p
- mmu-miR-362-5p
- mmu-miR-7b-5p
- mmu-miR-9-5p
